Organism: Homo sapiens
Source: Enrichr library Pfam InterPro Domains
Set type: genes whose proteins contain a domain or belong to a family
Resource: ftp://ftp.ebi.ac.uk/pub/databases/interpro/

Genes (19):
COBL, COBLL1, ESPN, INF2, IPR003124, JMY, LMOD2, LMOD3, MTSS1, PXK, WAS, WASF1, WASF2, WASF3, WASL, WHAMM, WIPF1, WIPF2, WIPF3

Gene list: WH2 actin bd
